Organism: Canis lupus familiaris
Source: Gene Ontology annotations
Aspect: molecular function
Evidence codes: NAS non-traceable author statement

Genes annotated directly (1):
- IL10 (interleukin 10): enables, NAS PMID:8746793

GO term: interleukin-10 receptor binding
Binding to an interleukin-10 receptor.
Identifier: GO:0005141
Parent terms: is a cytokine receptor binding; is a growth factor receptor binding
